Organism: Mus musculus
Source: DoRothEA, low-confidence levels D and E
Confidence scale: A (highest, curated) to E (lowest, predicted from motifs or co-expression)

Confidence E, positive mode of regulation (1072):
4931414P19Rik, 4933402J07Rik, A2m, Abca8b, Abca9, Abcb4, Abcg5, Abi3bp, Ablim1, Acad9, Ace, Acsm4, Acss2, Acta2, Adad1, Adam20, Adam25, Adam33, Adam39, Adamts10, Adamts12, Adamtsl3, Add1, Adgra2, Adgrb3,
Adgrf5, Adgrg2, Adgrl3, Adipor1, Adra1d, Afap1l2, Aff3, Agmo, Agpat5, Agr2, Agr3, Agtr1a, Agtr1b, Ahnak2, Ahr, Ak5, Akain1, Akr1d1, Alas2, Aldh1a2, Alx4, Amotl2, Angpt1, Angpt4, Angptl2,
Angptl7, Ank2, Ankib1, Ankrd29, Ankrd55, Aoc3, Aplnr, Aqp1, Arhgap15, Arhgap20, Arhgap29, Arhgdib, Arhgef10, Arhgef25, Arhgef40, Arhgef6, Arl13a, Armcx1, Armh4, Asb10, Asb14, Asb9, Ascc1, Aspa, Aspm,
Aspn, Atl1, Atp1b2, Atp2a3, Atp5f1e, Atp5pf, Atp6v0d2, Avpr2, B4galnt1, Bbs1, Bbs9, BC049715, Bcam, Bcar3, Bhlhe22, Bloc1s5, Bloc1s6, Bltp2, Bnc2, Boc, Bst1, Bst2, Btbd18, Btbd3, C130074G19Rik,
C1qtnf2, C1qtnf3, C1qtnf7, Ca1, Cab39l, Cadm3, Cald1, Calhm2, Calhm5, Cap2, Capn6, Caprin2, Casp1, Casq2, Cav1, Cav2, Cavin1, Cavin2, Cavin3, Cc2d2a, Ccbe1, Ccdc102a, Ccdc106, Ccdc3, Ccdc80,
Ccdc81, Ccm2l, Ccnb3, Cd34, Cd40lg, Cdh10, Cdh11, Cdh13, Cdh19, Cdh5, Cdh6, Cdk5rap2, Cdkal1, Cdkn1a, Cdo1, Cdon, Cep112, Cep135, Cep152, Cep41, Cep57l1, Cep68, Cep85, Cercam, Cfd,
Chd7, Chn1, Chrdl1, Chrna9, Chrnb4, Chst14, Ckmt1, Cldn17, Cldn8, Clec14a, Clec3b, Clec4f, Clic5, Clstn2, Cltrn, Cmpk2, Cmtm5, Cnn1, Cnpy4, Cnrip1, Cntln, Cntrob, Cobll1, Coch, Col11a1,
Col15a1, Col1a2, Col3a1, Col6a1, Col6a2, Coro2b, Cox4i2, Coxfa4l2, Cpe, Cpeb1, Cpeb4, Cped1, Cpxm2, Crhbp, Crip2, Crispld1, Crls1, Crmp1, Cst7, Cstf3, Ctdp1, Ctso, Cul3, Cwc22, Cx3cl1,
Cx3cr1, Cxcl12, Cyp2u1, Cyp39a1, Cyp4a10, Cyp4a30b, Cyp4a31, Cyp4a32, Cyp4v3, Cyp4x1, Cyrib, Cys1, Cyth3, Cyyr1, Czib, D630003M21Rik, Dach1, Dact1, Dad1, Dcbld1, Dcc, Dcn, Ddah2, Ddost, Dennd2a,
Dennd5b, Depdc1a, Dffa, Dicer1, Dipk2b, Disp1, Dixdc1, Dkk2, Dlc1, Dleu7, Dmac2, Dmd, Dnah9, Dnajb4, Dnajc16, Dnm3, Dock10, Dock7, Dok6, Dph1, Dpt, Dpy19l2, Dpysl2, Dpysl3, Drd1,
Dst, Ebf1, Ebf2, Ebf3, Ecm2, Ecrg4, Eda, Edem2, Edil3, Ednra, Eeig2, Efcc1, Efemp1, Efhd1, Efs, Egflam, Ehd2, Eid3, Eif4enif1, Elavl4, Elk3, Eln, Emcn, Eml1, Emx2,
Entpd3, Eny2, Epb41l2, Epdr1, Epha3, Epha5, Ephb3, Epm2a, Epop, Eqtn, Erap1, Erbb4, Erc2, Erg, Erg28, Esam, Esd, Esr1, Etnk1, Etv1, Etv6, Evx1, Ewsr1, F10, Fabp4,
Fam117a, Fam13c, Fam162b, Fam171b, Fam180a, Fam181b, Fanci, Fat1, Fat3, Fat4, Fbln2, Fbxl2, Fbxl7, Fbxo17, Fcer1a, Fez1, Fezf2, Fgf1, Fgf10, Fgf12, Fgf14, Fgf9, Fgfr1, Fhl5, Fibin,
Fign, Filip1l, Fiz1, Fkbp7, Fkbp9, Flnc, Flrt2, Flt3l, Fmo1, Fmo2, Folh1, Foxa1, Foxc2, Foxd1, Foxd3, Foxp2, Foxs1, Frem1, Frmd4a, Frmd6, Frmpd4, Fry, Fryl, Frzb, Fxyd1,
Fxyd2, Fxyd6, Fzd1, Fzd2, Gab1, Gal3st4, Galm, Galnt16, Gas1, Gck, Gdf5, Gdf6, Gemin6, Ghr, Gipc2, Gipc3, Gjb6, Gjc2, Gli1, Gli2, Glis3, Glo1, Glt8d2, Glyatl3, Gmeb1,
Gnai1, Gnaz, Gng11, Gng2, Gns, Gpc3, Gper1, Gphn, Gpr15, Gpr152, Gpr161, Gpr171, Gpr176, Gpx8, Grap2, Grik3, Grk5, Gucy1a1, Gucy1a2, Gucy1b1, Guf1, Gulp1, H2-Eb2, Haao, Hacd4,
Hace1, Hars2, Has1, Hdac1, Hebp1, Helt, Heph, Hey2, Hhipl1, Hlx, Hmcn1, Hmcn2, Hmgcll1, Hmgn1, Hnmt, Hoxa4, Hoxd8, Hoxd9, Hp1bp3, Hrh1, Hrnr, Hsd17b6, Hspa12a, Hspa12b, Hspa9,
Hspb2, Hspb6, Htra1, Hvcn1, Ifi44, Ifi44l, Ifit2, Ifit3, Ifit3b, Iftap, Igf2, Igfbp5, Igfbp7, Igip, Igsf10, Il16, Il17d, Il17rd, Il33, Inmt, Iqgap2, Irag1, Isg15, Islr, Islr2,
Isyna1, Itga7, Itgb1bp1, Itgbl1, Itih5, Itm2a, Itprid2, Jag1, Jam2, Jam3, Jazf1, Katna1, Katnal1, Katnbl1, Kcnd2, Kcnj8, Kcnn3, Kcns1, Kcnt2, Kctd12, Kdm1b, Khdc1a, Khdc1b, Khdc1c, Kif17,
Kif21a, Kif3a, Kif3c, Kifc3, Kitl, Kl, Klf2, Klf8, Klhl23, Klhl30, Klhl33, Klrg1, Klrk1, Kpna6, Ktn1, Lama4, Lbh, Lcp1, Ldb2, Lgals1, Lgi4, Lgr4, Lhfp, Lhx6, Limch1,
Lims2, Lix1l, Lmod1, Loxhd1, Lpar1, Lpar5, Lrba, Lrp1, Lrrc17, Lrrc19, Lrrc75a, Lrrn4cl, Lrrtm3, Ltbp2, Ltbp4, Lurap1l, Lypd6, Lyrm7, Mab21l1, Macf1, Maf, Maml3, Mamstr, Maob, Map2,
Map2k7, Map4k5, Mapre2, Marchf9, Marcks, Marveld1, Matn2, Mbnl2, Mbtd1, Mcc, Mcm3ap, Mctp2, Mcu, Med13, Mef2c, Megf10, Mei1, Meig1, Meikin, Meox1, Mest, Metap1d, Mex3b, Mfap4, Mgp,
Mkx, Mllt3, Mmp10, Mmp11, Mmp16, Mmp28, Mmp3, Mmp9, Mmrn2, Morn5, Mpdz, Mpz, Mrgpra1, Mrgpra2a, Mrgpra2b, Mrgpra3, Mrgpra4, Mrgpra6, Mrgpra9, Mrgprb1, Mrgprb2, Mrgprb3, Mrgprb4, Mrgprb5, Mrgprb8,
Mrgprf, Mrgprx1, Mrgprx2, Mrpl11, Ms4a3, Msrb3, Mtarc2, Mtif3, Mtmr2, Mtus2, Mug1, Mug2, Mxra8, Myct1, Myf5, Myh10, Myh11, Mylk4, Myoz3, Myrip, Naa50, Naalad2, Nadk2, Nalf1, Nap1l3,
Nasp, Nbas, Nck1, Nckap5, Ncoa3, Ndn, Ndnf, Ndst4, Nemf, Nexn, Nf1, Nfasc, Nfib, Nfix, Nfkb1, Ngf, Ngly1, Nherf4, Nhsl2, Nid2, Nkx6-3, Nlgn2, Nmnat2, Nmt2, Notch3,
Nova1, Nox4, Npr3, Npvf, Nqo1, Nr2f2, Nr3c1, Nr3c2, Nrip2, Nrn1, Nrp1, Nrp2, Nsd1, Nt5c1b, Nt5c3, Ntm, Ntn1, Ntn4, Ntng1, Ntrk2, Nxnl2, Oas2, Oas3, Oaz2, Ogn,
Olfm3, Olfml1, Olfml2a, Olfml2b, Omd, Opcml, Or10ag2, Or10ag54, Or10ag55, Or10ag56, Or10ag57, Or13a1, Or2a20, Or2a51, Or2a57, Or51e1, Or52i2, Or52n5, Or5b12, Or5b12b, Or5h17, Or5h18, Or5h19, Or5h22, Or5h23,
Or5h25, Or5h26, Or6c2, Or7d10, Or7d11, Or7d9, Or7e173, Or7e174, Or7e175, Or7e176, Or7e177, Or8g17, Or8g18, Or8g19, Or8g20, Or8g21, Or8g22, Or8g23, Or8g26, Or8g27, Or8g28, Or8g30, Or8g32, Or8g34, Osr1,
Otop3, Oxr1, P2ry1, Pagr1a, Pagr1b, Palm, Pamr1, Pard3b, Patj, Pbx2, Pcdh12, Pcdh18, Pcdh19, Pcdh7, Pcdha9, Pcdhga3, Pcdhgb2, Pcdhgb7, Pcif1, Pcolce2, Pcsk2, Pde1a, Pde1c, Pde3a, Pde4c,
Pde5a, Pde7b, Pde8a, Pdgfrl, Pdzrn4, Pear1, Pfkp, Pgm5, Pgr, Phldb2, Pi16, Pip4p2, Pkd1l1, Pknox2, Pla2r1, Plac9, Plagl1, Plagl2, Plcb1, Plcb4, Plce1, Pld5, Plekha6, Plpp7, Plppr4,
Pls3, Plscr4, Plxna4, Pm20d2, Pnma8b, Podn, Poglut2, Poglut3, Pou2f1, Ppp1r12b, Ppp1r3g, Ppp2r2b, Prdm16, Prex2, Prickle1, Prkg1, Prmt2, Prrg3, Prrx1, Prrx2, Prss35, Psmb9, Psmd10, Psme3ip1, Ptgdr,
Ptgis, Ptn, Ptpn12, Ptprf, Ptprn2, Ptprq, Ptprr, Pum2, Pygm, Qpct, R3hcc1, Rab23, Rab27b, Rab9b, Rabgap1l, Rabggta, Rag1, Rai14, Ramp2, Rangrf, Rarres2, Rasl12, Rassf9, Rbbp8, Rbfox2,
Rbm17, Rbm20, Rbm24, Rbmxl2, Rbp3, Rcan2, Rcbtb2, Recql5, Reep2, Reep5, Rem1, Rerg, Rergl, Rftn2, Rfxank, Rgma, Rgs11, Rgs5, Rgs6, Rgs7bp, Rhoj, Rimbp2, Rnf182, Rnf32, Robo3,
Rogdi, Rsad2, Rsph9, Runx1t1, Rxrg, S100a4, S100b, Samd9l, Sanbr, Sap30bp, Sash1, Sbf2, Sbspon, Scai, Scara3, Scn1a, Scn2b, Scn4b, Scn9a, Scrn1, Sec13, Sema3d, Sema4d, Sema5a, Sema5b,
Sema6d, Septin7, Serpina3a, Serpina3b, Serpina3c, Serpina3f, Serpina3g, Serpina3i, Serpina3j, Serpina3k, Serpina3m, Serpina3n, Serpini1, Sertad4, Sfrp2, Sfrp4, Sgcd, Sgce, Sgcg, Sgpp1, Sh2d4b, Sh3bgrl, Sh3bp5, Sh3tc2, Shisa3,
Shmt1, Shox2, Sidt1, Six1, Slain2, Slc10a6, Slc11a1, Slc12a1, Slc13a3, Slc15a5, Slc16a2, Slc17a7, Slc1a3, Slc1a7, Slc25a5, Slc29a1, Slc38a4, Slc3a1, Slc48a1, Slc7a2, Slc8a1, Slc9a4, Slco1c1, Slit2, Slit3,
Slitrk6, Smarce1, Smim15, Smoc2, Sncg, Snrpn, Sntb1, Sod3, Sorl1, Sostdc1, Spag6l, Sparc, Spink8, Sptbn1, Srpra, Srsf3, Ssbp3, Ssc5d, Ssmem1, Sspn, Sstr1, Ssx2ip, St18, St8sia4, Stac,
Stambpl1, Stat4, Stk26, Stk32b, Strc, Stum, Sulf1, Suox, Supt20, Susd2, Susd5, Svbp, Svep1, Syne1, Syne2, Synpo2, Syt11, Syt12, Syt16, Sytl2, Tacr1, Taok1, Tax1bp1, Tbx18, Tbx19,
Tbx2, Tceal7, Tcf21, Tcf4, Tcf7l1, Tcim, Tdrd9, Tead1, Tek, Tenm4, Tet1, Tex38, Tfeb, Tgif1, Tgif2, Thsd1, Thsd7b, Tie1, Timp2, Tlcd5, Tm4sf4, Tmem14a, Tmem165, Tmem182, Tmem185a,
Tmem19, Tmem200b, Tmem242, Tmem255a, Tmem273, Tmem35a, Tmem41b, Tmem45a, Tmem45a2, Tmem47, Tmod2, Tmprss3, Tnfsf10, Tnfsf12, Tnip1, Tnks, Tnnt3, Tns2, Tns3, Tnxb, Tomm7, Tppp3, Tpst2, Trappc3l, Tril,
Trio, Trpc1, Trpc6, Tshz3, Tsks, Tspan11, Tspan12, Tspan18, Tspan2, Tspan4, Ttc8, Txlnb, U2surp, Uba3, Uba7, Ubac2, Ugt1a2, Ugt1a5, Unkl, Ushbp1, Usp30, Utp4, Uty, Uvrag, Vash1,
Vegfb, Vegfd, Vgll3, Vim, Vip, Vit, Vps13b, Vstm4, Vwa2, Vwc2l, Vwf, Wdtc1, Wfdc11, Wscd2, Wtip, Xaf1, Xkr4, Xpc, Yju2, Zbtb40, Zbtb49, Zbtb7c, Zc2hc1a, Zc3h13, Zc3h18,
Zdhhc15, Zeb2, Zfand4, Zfhx4, Zfp280d, Zfp423, Zfp438, Zfp488, Zfp521, Zfp524, Zfp59, Zfp60, Zfp607a, Zfp607b, Zfp626, Zfp84, Zfp850, Zfpm2, Zmynd8, Zscan26, Zxdc, Zzef1

Transcription factor: Meox2 (mesenchyme homeobox 2)
